Organism: Rattus norvegicus
Source: miEAA, miRWalk GO mature

microRNAs (2):
- rno-miR-494-3p
- rno-miR-290

microRNA set: GO0005815 microtubule organizing center
